Bamforth syndrome
Homo sapiens, DisGeNET, all sources

UMLS: C1855794
Class: Disease or Syndrome

Score 0.3 or more (2):
FOXE1 BCHE

Score below 0.1, mostly text-mined (4):
- MSX1 (msh homeobox 1)
- TG (thyroglobulin)
- TGFB3 (transforming growth factor beta 3)
- TPO (thyroid peroxidase)
